# L540

Organism: Homo sapiens
Source: Harmonizome dataset CCLE Cell Line Gene Mutation Profiles
Set type: cell line
Association: gene-cell line associations by mutation of gene in cell line
Measurement: gene mutation by hybrid capture sequencing

Genes (125):
AAK1, ABL1, ACACA, ADAM28, ADAM32, ADAMTS20, ADGRG4, AIFM3, AKAP12, AKAP4, AKAP9, ATP13A5, BMX, CACNA1F, CAMKK2, CASP10, CDK18, CDK3, CEP43, CERT1, CHD1, CHD8, CLTCL1, COL3A1, COQ8A,
CPAMD8, CREB3L2, CREBBP, CSPG4, CUBN, DLL4, DOCK3, DST, ECM1, EIF2AK4, EIF4E, ERCC5, ERN2, ETV1, F8, FER, FGF1, FGFR3, FLI1, FLNC, FN1, GRIA3, GUCY1A2, GUCY2C, HDAC6,
HGF, HNF1A, HSP90AA1, HUNK, IL17RD, IL1RAP, IL6ST, ILK, KALRN, KMT2C, LNX2, LRGUK, LRP1, LRP1B, LRP6, MAMDC4, MAML3, MAP3K1, MAP3K14, MAPKBP1, MLKL, MLLT6, MOK, MSH3, MSH6,
MTOR, MUSK, NCAM1, NEDD9, NEK8, NGFR, NLRP1, NR1H2, PAK5, PAX3, PAX5, PCDH15, PER1, PHF3, PI4KA, PIK3C2G, PRKD1, PRKDC, PRKG1, RAPGEF2, RASA3, RECQL4, RGL1, RIF1, ROBO1,
SBK1, SERPINB4, SGK2, SNAPC5, SOST, SPEG, SPEN, STK25, TCF21, TEK, TG, TLK1, TNK1, TNNI3K, TNRC6B, TP63, TRIB2, TRIM37, TRPS1, TTN, UNC13C, VEGFC, VRK2, WNK1, ZAP70
